luna
Drosophila melanogaster, GTRD 18.06

Method: at least one ChIP-seq meta-cluster of the factor in the promoter, -1000 to +100 bp from the transcription start site

Bound genes (311):
CG32176 CG31174 sgll alien Sema1a RpS16 CG5973 CBP unc-5 Msp300 Sry-delta dpa snoRNA:U49:66Da Atat Uhg4 rdgC CheA56a Reph CG18549 CG1607 FBgn0259704 CG18622 CG1275 CG31510 asRNA:CR45928
Alg3 Elp5 PAPLA1 Rbsn-5 aralar1 CG1774 CG5131 MYPT-75D Boot CG14965 CG14100 snoRNA:Me28S-A982a Regnase-1 snoRNA:Or-aca5 lncRNA:CR44966 Ent2 RpL13A snoRNA:Psi28S-2949 jagn Uck Glyp CG10600 CG30122 Hpf1 CG11151
Nup37 snoRNA:Psi28S-2444 RpL24 RpL22 CG12321 snoRNA:229 tral Coq4 CG12929 Trp1 Vha55 gro CG8320 CG3609 ball CG4820 Deaf1 Art3 PIG-F RpL7 CG14434 CG43293 asRNA:CR44512 mRpS23 Srg3
CG6966 Shc CG5611 RpS28b RpL36 Bet3 CG17896 Nf-YA Z600 CG42260 mir-4981 Tob Stt3A Fib lncRNA:CR45168 tank snoRNA:Psi28S-1232 Gapdh2 CG3552 moody px CG18661 Dph4 CG3437 Daxx
sau nebu Sgt lncRNA:CR45643 snoRNA:Or-CD11b Mapmodulin hpo asRNA:CR46005 Setd3 snoRNA:Me28S-U2134a yps Gprk2 Gmppa Atf3 RpLP0-like CenG1A lncRNA:CR45291 CG8908 TTLL5 CG6833 CG7806 RpS15Aa Brf blw l(1)G0320
Hmt4-20 CG15120 swa PNPase CG5098 CG8372 eIF1 CG7379 lncRNA:CR44092 CG1635 CG17982 Nelf-E lncRNA:CR45463 CG1792 snoRNA:Psi28S-1175a CG8360 Polr2F CG2816 Rtnl1 CG5757 RpL31 CG10165 snoRNA:U49:66Db muskelin amon
Trmt6 Cp190 prage CG3085 snoRNA:Psi18S-1347a eIF6 CHMP2B Hsp83 CG7841 brm CG4586 GstE13 D19B Arl1 Snx3 snoRNA:Or-CD11c Mkk4 CG15387 CG33792 CG31431 CG7601 CG32115 mRpS10 mask Dpit47
Bulli EMC6 CG9004 Pex11ab sds22 gish CG14762 CG33170 CG4338 CG33169 snoRNA:Me28S-G2173 Spase22-23 RpL28 vig2 TRAM wdb snoRNA:Me28S-U2134b lncRNA:CR44619 tRNA:Tyr-GTA-1-7 eEF1alpha1 frc mRpL41 lncRNA:CR31840 RpS21 CG13018
Sc2 CG8036 dnc CG2993 CG17778 lncRNA:CR43301 CIA30 Ugalt CG8788 pins Adck1 MED17 Rme-8 larp ph-p CG8079 MFS10 Lon Toll-7 mRpL23 Ssl1 snoRNA:Or-CD11a brat CG13921 CG10628
CG44286 CG5335 eIF2Bbeta CG15390 Try29F RpS25 CG3104 HPS1 CG10413 FBgn0259705 RpL14 sti nxf4 goe drn Ripalpha eEF1gamma alc CG12643 GCS2beta CG10147 Sec61alpha Tcs5 Sesn tRNA:Asp-GTC-1-4
tRNA:Trp-CCA-2-2 Trpm RpL17 CG12194 CG31886 CG1888 Fibp CG31789 lncRNA:CR31044 CG34290 Dus3 SkpA RpS27 asRNA:CR43964 sick Fem-1 Gp150 Ubi-p63E didum snoRNA:Me28S-G3255a CG7810 CG13016 tRNA:Tyr-GTA-1-8 pigs sp3
lncRNA:CR42794 sm CG13896 lncRNA:CR44895 Reps CG15747 Nacalpha Spec2 plu Chro l(2)gd1 Lk6 CG11857 jp CG9147 Mnat9 SLIRP2 sgg CG7737 lncRNA:CR44503 Mybbp1A bgcn mrt Ciao1 Fbw5
RpL11 Mtl Hexo2 14-3-3zeta CG3009 FBgn0036999 CG4294 bves Hr96 RpS18 His2Av
